Organism: Homo sapiens
Source: ChEA3 tissue library, all tissues
Content: genes co-expressed with the factor in samples of this tissue

Co-expressed genes (300):
GAGE12E, RP11-5P18.10, GAGE13, DNMT3L, GAGE12H, CTC-512J12.6, RP1-177A13.1, KRT18P48, TFDP3, A4GNT, DEFB122, RTP3, CTD-2298J14.1, ALPG, KRT18P33, NPAS4, NLRP7, AKAP7, HMGB1P41, RP11-510I6.2, UBE2E2, GAGE12F, GAGE12G, RP4-607J2.1, CYP7A1,
FGF4, NXPH2, GALNTL6, CACNG3, RP11-403B2.10, RP11-136I14.3, CTD-2104P17.1, KLRG2, GAGE2E, AC004985.12, KHDC1L, RP11-544M22.13, MTCYBP22, CT47A11, RP11-262H14.11, RP11-548K12.6, RP4-718P11.1, RNF8, NLRP2, PPP2R2B, RP11-204M4.2, AC236040.1, ALG1L1P, PDGFC, CH507-152C13.3,
NANOGP1, GAGE2A, RP11-265D19.6, CYP2D6, AP002381.2, FETUB, RP11-350O14.18, FAM151A, RP5-1061H20.3, CES1P1, KDM4D, GAGE12J, PAGE2, RPL23AP30, AC226119.4, A4GALT, ATPAF2, MDH1, CXorf49, CXorf49B, NUDT11, NNAT, CFHR2, MTSS1, TAFA3,
IGHVII-44-2, NETO2, SLC25A5, FCF1P1, GAGE10, SLC35A1, STMN1, SLC10A1, APOC4, RP11-402P6.13, GAL3ST3, TMEM9B, NDUFS2, UTP14A, AC004951.5, ADI1, FASTKD3, TSPAN7, PRR13, RP11-140L24.4, CRYBB2, FGF12, OTC, AMDHD1, CYP1A1,
TMEM9, ZNF174, SERPINA11, SLC22A7, RP11-435I10.3, CH507-9B2.2, RAB15, COX7B2, PAGE2B, CPN1, TSC22D1, NCOR1, PRSS54, TM4SF5, GNAL, PRDX1, HPR, VTN, TUBB4A, PROZ, RP11-807H22.5, SERPINC1, HIGD1AP17, MRPL30P1, AMBP,
NAA11, HSD17B6, DEMA1, TMEM176A, PON1, FOXR1, POLE3, ZAN, RP11-19N8.2, GJB1, CERKL, NBPF7P, RP11-45P15.2, FOXI3, KHDC3L, MRM3, RAD51, RBKS, RP11-402P6.12, DPYS, C7orf25, RASGEF1A, AC002398.9, CORT, BRDT,
HDAC1P2, CYP2E1, GDF3, ZFP42, GSPT2, IGFALS, TERF2IP, GNGT1, MYBL2, DCTN3, PUDP, CFHR1, ERCC6L2, PHB1P6, MRPL30, UQCC4, HSPA8P16, MECR, RP11-203I2.2, PROC, TRPC6, XAGE5, ZFP57, NODAL, RP11-346M5.1,
DLX5, KTI12, TUBB2BP1, CPT2, HNRNPA1P27, HJV, AC005795.1, CD5L, APCS, PTCHD4, DEFB1, KNG1, TLCD4-RWDD3, CEP170P1, PSORS1C2, RP5-891H21.5, AC073333.1, BAK1, ANGPTL8, MKRN2, CPN2, ZNF511-PRAP1, DDX11L8, PDE4A, TEX22,
YWHAZP3, WSCD2, HDGFL1, RDH16, ARF1, ADH1A, DACT2, AGXT, FRAT2, ATAD3B, LECT2, F11R, NDUFAB1, DDX43, SLC2A2, RP11-640N20.8, DPPA5, NANOGP8, RP11-104G3.7, ARL4D, PLPPR1, ST6GAL2, PXK, SUMO3, CRYAA,
TST, RP11-1281K21.1, GCGR, RP11-574F21.3, BTBD6P1, SMIM10L2A, RP11-329A14.1, BLZF2P, UTF1, SARAF, ENOPH1, KRT17P8, SLC25A19, SHMT1, CFL1P1, RP3-486I3.4, SYCP3, RP11-613G13.1, RBMY1A1, DDX11L5, TENT5B, ARG1, C12orf76, C8G, AC016577.1,
TMT1B, PPP2R5A, RP11-35N6.6, RP11-548K12.1, GPR160, LIM2, ISOC2, SERINC1, ORM2, RNF180, FMO3, APOF, RP4-608O15.3, ACTG1P18, SNIP1, IL22RA2, SGTA, FPGT, NRBF2P3, ALDH8A1, CELF4, RP11-88I21.1, SUPV3L1, GAGE1, DAO,
CFHR4, SAA4, GUCY1B1, NBPF13P, TBCB, AC007325.2, RNASE10, RP4-814D15.2, CTD-2014B16.2, SIGLEC11, AHSA1, NUDC, RP11-178C3.6, GLDC, CCL16, RP11-483K5.2, KATNA1, KDF1, RIDA, RP11-478C6.5, CCL15, NARS1, ZNF385B, UPP1, PQBP1

Transcription factor: SPIC (Spi-C transcription factor)
